Organism: Homo sapiens
Source: DisGeNET, all sources
Class: Finding

Score 0.1 to 0.3 (32):
RUNX2, COL2A1, COL11A2, ERCC1, FGFR3, FLNA, GJA1, KIF22, LBR, LIFR, MMP13, NPR2, DDR2, PCNT, PEX7, PTCH1, PTH1R, RMRP, PTDSS1, FIG4, TCIRG1, COG4, OSTM1, NANS, VAC14,
TRPV4, FAM111A, XYLT1, DDRGK1, B3GALT6, TAPT1, SH3PXD2B

Disease: Flared metaphysis
UMLS: C1850135
